Organism: Bos taurus
Source: Gene Ontology annotations
Aspect: biological process
Evidence codes: IBA biological aspect of ancestor; IEA electronic annotation; ISS sequence or structural similarity

Genes annotated directly (4):
- CNOT12 (CCR4-NOT transcription complex subunit 12): involved in, IBA; IEA
- RAD51 (RAD51 recombinase): involved in, ISS; IEA
- RAD9B (RAD9 checkpoint clamp component B): involved in, IBA
- RHOB (ras homolog family member B): involved in, ISS; IEA

Genes annotated directly: involved in, IEA (17):
SIRT1, RHNO1, BRCA1, CDKN1A, BRCC3, ECT2, LIG4, INTS7, RAD51AP1, GRB2, BLM, BRCA2, GADD45A, FIGNL1, CLOCK, NET1, BARD1

Further genes annotated to more specific terms (13):
- A0AAF6ZDH4
- ATM (ATM serine/threonine kinase)
- ATR (ATR serine/threonine kinase)
- HRAS (HRas proto-oncogene, GTPase)
- HSF1 (heat shock transcription factor 1)
- MAP3K20 (mitogen-activated protein kinase kinase kinase 20)
- MDM2 (MDM2 proto-oncogene)
- NIPBL (NIPBL cohesin loading factor)
- TMEM109 (transmembrane protein 109)
- WRN (WRN RecQ like helicase)
- XRCC5 (X-ray repair cross complementing 5)
- XRCC6 (X-ray repair cross complementing 6)
- YAP1 (Yes1 associated transcriptional regulator)

GO term: cellular response to ionizing radiation
Any process that results in a change in state or activity of a cell (in terms of movement, secretion, enzyme production, gene expression, etc.) as a result of a ionizing radiation stimulus. Ionizing radiation is radiation with sufficient energy to remove electrons from atoms and may arise from spontaneous decay of unstable isotopes, resulting in alpha and beta particles and gamma rays. Ionizing radiation also includes X-rays.
Identifier: GO:0071479
Synonyms: cellular response to ionising radiation; cellular response to ionizing radiation stimulus
Parent terms: is a response to ionizing radiation; is a cellular response to radiation
Child terms with annotated genes: cellular response to gamma radiation (11); cellular response to X-ray (2)
